Gene set: LINC02737
Species: Homo sapiens
Database: Enrichr library lncHUB lncRNA Co-Expression
Set type: genes whose expression correlates most with the named gene across public RNA-seq samples
Resource: https://amp.pharm.mssm.edu/lnchub/

Genes (100):
- C16orf82 (chromosome 16 open reading frame 82)
- WFDC8 (WAP four-disulfide core domain 8)
- OR52E2 (olfactory receptor family 52 subfamily E member 2)
- CTXN1 (cortexin 1)
- PDHA2 (pyruvate dehydrogenase E1 subunit alpha 2)
- SPEM1 (spermatid maturation 1)
- CYLC2 (cylicin 2)
- CATSPERZ (catsper channel auxiliary subunit zeta)
- DNAJB8 (DnaJ heat shock protein family (Hsp40) member B8)
- GABRG1 (gamma-aminobutyric acid type A receptor subunit gamma1)
- SMCP (sperm mitochondria associated cysteine rich protein)
- POM121L12 (POM121 transmembrane nucleoporin like 12)
- FAM24A (family with sequence similarity 24 member A)
- BPIFA3 (BPI fold containing family A member 3)
- CCT8L2 (chaperonin containing TCP1 subunit 8 like 2)
- IQCF3 (IQ motif containing F3)
- OR52L1 (olfactory receptor family 52 subfamily L member 1)
- PTGDS (prostaglandin D2 synthase)
- C10orf62 (chromosome 10 open reading frame 62)
- SPEM2 (SPEM family member 2)
- PHF7 (PHD finger protein 7)
- ACTL9 (actin like 9)
- LCNL1 (lipocalin like 1)
- GARIN3 (golgi associated RAB2 interactor family member 3)
- LINC03041 (long independently transcribed non-coding RNA 3041)
- ODF1 (outer dense fiber of sperm tails 1)
- ADAM30 (ADAM metallopeptidase domain 30)
- SPPL2C (signal peptide peptidase like 2C)
- OR2V2 (olfactory receptor family 2 subfamily V member 2)
- H1-7 (H1.7 linker histone)
- PRM3 (protamine 3)
- UBQLN3 (ubiquilin 3)
- SEPTIN12 (septin 12)
- DKKL1 (dickkopf like acrosomal protein 1)
- C10orf53 (chromosome 10 open reading frame 53)
- HOXD4 (homeobox D4)
- RNF151 (ring finger protein 151)
- FOLR3 (folate receptor gamma)
- KLK5 (kallikrein related peptidase 5)
- ZPBP (zona pellucida binding protein)
- CCDC70 (coiled-coil domain containing 70)
- CRABP1 (cellular retinoic acid binding protein 1)
- SCP2D1 (SCP2 sterol binding domain containing 1)
- H2BC11 (H2B clustered histone 11)
- FAM9B (family with sequence similarity 9 member B)
- IRGC (immunity related GTPase cinema)
- IQCF2 (IQ motif containing F2)
- ZNRF4 (zinc and ring finger 4)
- MAP1LC3A (microtubule associated protein 1 light chain 3 alpha)
- EPPIN (epididymal peptidase inhibitor)
- NYAP2 (neuronal tyrosine-phosphorylated phosphoinositide-3-kinase adaptor 2)
- TKTL2 (transketolase like 2)
- PRR30 (proline rich 30)
- ZSCAN1 (zinc finger and SCAN domain containing 1)
- ANKRD7 (ankyrin repeat domain 7)
- TSSK1B (testis specific serine kinase 1B)
- TMCO5A (transmembrane and coiled-coil domains 5A)
- CETN1 (centrin 1)
- TMEM31 (transmembrane protein 31)
- H4C9 (H4 clustered histone 9)
- CHCT1 (CHD1 helical C-terminal domain containing 1)
- ACTRT2 (actin related protein T2)
- PRM1 (protamine 1)
- FOLR1 (folate receptor alpha)
- BEND3 (BEN domain containing 3)
- ACSBG2 (acyl-CoA synthetase bubblegum family member 2)
- KIF2B (kinesin family member 2B)
- FSCB (fibrous sheath CABYR binding protein)
- OR52A1 (olfactory receptor family 52 subfamily A member 1)
- HMGB4 (high mobility group box 4)
- OR2B6 (olfactory receptor family 2 subfamily B member 6)
- BOD1L2 (biorientation of chromosomes in cell division 1 like 2)
- GK2 (glycerol kinase 2)
- P3R3URF (PIK3R3 upstream open reading frame)
- TPD52L3 (TPD52 like 3)
- CCDC42 (coiled-coil domain containing 42)
- LELP1 (late cornified envelope like proline rich 1)
- SPATA3 (spermatogenesis associated 3)
- CIMIP4 (ciliary microtubule inner protein 4)
- TEX44 (testis expressed 44)
- TEX51 (testis expressed 51)
- SSMEM1 (serine rich single-pass membrane protein 1)
- C16orf78 (chromosome 16 open reading frame 78)
- PRM2 (protamine 2)
- FAM47B (family with sequence similarity 47 member B)
- SUN5 (Sad1 and UNC84 domain containing 5)
- CPA5 (carboxypeptidase A5)
- TEX38 (testis expressed 38)
- CMTM2 (CKLF like MARVEL transmembrane domain containing 2)
- ACTL7A (actin like 7A)
- TNP2 (transition protein 2)
- C1orf185 (chromosome 1 open reading frame 185)
- ACTL7B (actin like 7B)
- OR4C16 (olfactory receptor family 4 subfamily C member 16)
- IFT122 (intraflagellar transport 122)
- PGK2 (phosphoglycerate kinase 2)
- PPP3R2 (protein phosphatase 3 regulatory subunit B, beta)
- FRMPD1 (FERM and PDZ domain containing 1)
- CAPZA3 (capping actin protein of muscle Z-line subunit alpha 3)
- H3C8 (H3 clustered histone 8)
